Relations of Homo sapiens ATRAID in curated interaction databases, through Pathway Commons

ATRAID interacts with APP (BioGRID) [PMID 21832049]; CYP2D6 (BioGRID) [PMID 33961781]; KCNIP1 (BioGRID) [PMID 33961781]; KEAP1 (IntAct/BioGRID) [PMID 29792731]; LPP (IntAct/HPRD) [PMID 16169070]; MPP1 (IntAct/BioGRID) [PMID 32296183]; NELL1 (IntAct) [PMID 21723284]; NFE2L2 (IntAct/BioGRID) [PMID 29792731]; PSCA (BioGRID) [PMID 33961781]; SLC37A3 (IntAct/BioGRID) [PMID 28514442, 33961781]; SNX9 (IntAct) [PMID 18388313].